Organism: Homo sapiens
Source: Enrichr library GeDiPNet 2023
Set type: genes associated with a disease
Resource: http://gedipnet.bicnirrh.res.in/

Genes (15):
- ARX (aristaless related homeobox)
- CDKL5 (cyclin dependent kinase like 5)
- CNPY3 (canopy FGF signaling regulator 3)
- GRIN2B (glutamate ionotropic receptor NMDA type subunit 2B)
- GUF1 (GTP binding elongation factor GUF1)
- NTRK2 (neurotrophic receptor tyrosine kinase 2)
- PHACTR1 (phosphatase and actin regulator 1)
- PIGA (phosphatidylinositol glycan anchor biosynthesis class A)
- PLCB1 (phospholipase C beta 1)
- SCN2A (sodium voltage-gated channel alpha subunit 2)
- SIK1 (salt inducible kinase 1)
- SPTAN1 (spectrin alpha, non-erythrocytic 1)
- ST3GAL3 (ST3 beta-galactoside alpha-2,3-sialyltransferase 3)
- STXBP1 (syntaxin binding protein 1)
- WDR45 (WD repeat domain 45)

Gene set: Spasms Syndrome
